# combined oxidative phosphorylation deficiency 42

Organism: Danio rerio
Source: Alliance of Genome Resources disease annotations
Evidence codes: IEA electronic annotation

A combined oxidative phosphorylation deficiency that has material basis in homozygous or compound heterozygous mutation in the GATC gene on chromosome 12q24.31.

Associated genes (1):
- gatc (glutamyl-tRNA amidotransferase subunit C): implicated via orthology, IEA based on GATC (Hsa)

Identifier: DOID:0112118
Synonyms: COXPD42
Parent terms: is a autosomal recessive disease; is a combined oxidative phosphorylation deficiency
